Pulmonary Embolism
Homo sapiens, miEAA, HMDD precursor

microRNAs (3):
hsa-mir-150, hsa-mir-134, hsa-mir-17
